Organism: Homo sapiens
Source: Enrichr library Virus-Host PPI P-HIPSTer 2020
Set type: human proteins that interact, or are predicted to interact, with a virus or viral protein
Resource: http://phipster.org/

Genes (18):
ATM VCP ELAVL1 SRC PSMC1 STAT3 UBC BCS1L BRCA1 GRB2 TERF1 STAT1 TERF2 FN1 TK1 TAP2 PSMC5 PSMC4

Set: Human rhinovirus A77 2C
